Phenotype: abnormal arrector pilli muscle morphology
Species: Mus musculus
Database: Mouse Genome Informatics, Mammalian Phenotype annotations of single-gene genotypes
Description: any structural anomaly of the bundles of smooth muscle fibers that connect the hair follicle with the papillary layer of the dermis, and serve to pull hair shafts erect
Identifier: MP:0010679
Synonyms: abnormal arrector mucle of hair; abnormal errector muscle of hair; abnormal errector pilli muscle
Parent terms: is a abnormal smooth muscle morphology; is a abnormal pilosebaceous unit morphology

Genes whose perturbation gives this phenotype (1):
- Rad18 (RAD18 E3 ubiquitin protein ligase): Rad18<tm1a(EUCOMM)Wtsi>/Rad18<tm1a(EUCOMM)Wtsi> PMID:25340873
